Curated gene-disease associations, DisGeNET
Organism: Homo sapiens
Each line gives the genes, then the name.

DNAJC21 -> BONE MARROW FAILURE SYNDROME 3
MYSM1 -> BONE MARROW FAILURE SYNDROME 4
TP53 -> BONE MARROW FAILURE SYNDROME 5
LRP5 -> BONE MINERAL DENSITY QUANTITATIVE TRAIT LOCUS 1
UGT2B17 -> BONE MINERAL DENSITY QUANTITATIVE TRAIT LOCUS 12
MIR2861 -> BONE MINERAL DENSITY QUANTITATIVE TRAIT LOCUS 15
WNT1 -> BONE MINERAL DENSITY QUANTITATIVE TRAIT LOCUS 16
LGR4 -> BONE MINERAL DENSITY QUANTITATIVE TRAIT LOCUS 17
PLS3 -> BONE MINERAL DENSITY QUANTITATIVE TRAIT LOCUS 18
OPN1MW, OPN1LW -> BORNHOLM EYE DISEASE
RPS23 -> BRACHYCEPHALY, TRICHOMEGALY, AND DEVELOPMENTAL DELAY
IHH, GDF5, BMPR1B -> BRACHYDACTYLY, TYPE A1 (disorder)
GDF5, DMP1 -> BRACHYDACTYLY, TYPE A1, C
BMPR1B -> BRACHYDACTYLY, TYPE A1, D
ROR2 -> BRACHYDACTYLY, TYPE B1
NOG -> BRACHYDACTYLY, TYPE B2 (disorder)
HOXD13 -> BRACHYDACTYLY, TYPE D
HOXD13, HDAC4 -> BRACHYDACTYLY, TYPE E1
PTHLH -> BRACHYDACTYLY, TYPE E2
HOXD13 -> BRACHYDACTYLY-SYNDACTYLY SYNDROME
HOXD13 -> BRACHYDACTYLY-SYNDACTYLY-OLIGODACTYLY SYNDROME
NFIA -> BRAIN MALFORMATIONS WITH OR WITHOUT URINARY TRACT DEFECTS
COL4A1 -> BRAIN SMALL VESSEL DISEASE WITH HEMORRHAGE
COL4A1 -> BRAIN SMALL VESSEL DISEASE WITH OR WITHOUT OCULAR ANOMALIES
BCKDK -> BRANCHED-CHAIN KETO ACID DEHYDROGENASE KINASE DEFICIENCY
EYA1, SIX1 -> BRANCHIOOTIC SYNDROME 1
SIX1 -> BRANCHIOOTIC SYNDROME 3 (disorder)
BRCA1 -> BREAST CANCER, FAMILIAL, SUSCEPTIBILITY TO, 1
BRCA2 -> BREAST CANCER, FAMILIAL, SUSCEPTIBILITY TO, 2
BRCA1 -> BREAST-OVARIAN CANCER, FAMILIAL, SUSCEPTIBILITY TO, 1
BRCA2 -> BREAST-OVARIAN CANCER, FAMILIAL, SUSCEPTIBILITY TO, 2
RAD51C -> BREAST-OVARIAN CANCER, FAMILIAL, SUSCEPTIBILITY TO, 3
RAD51D -> BREAST-OVARIAN CANCER, FAMILIAL, SUSCEPTIBILITY TO, 4
PTPRF -> BREASTS AND/OR NIPPLES, APLASIA OR HYPOPLASIA OF, 2
PRDM5 -> BRITTLE CORNEA SYNDROME 2
CFTR, SCNN1B -> BRONCHIECTASIS WITH OR WITHOUT ELEVATED SWEAT CHLORIDE 1
SCNN1A -> BRONCHIECTASIS WITH OR WITHOUT ELEVATED SWEAT CHLORIDE 2
SCNN1G -> BRONCHIECTASIS WITH OR WITHOUT ELEVATED SWEAT CHLORIDE 3
SLC52A2 -> BROWN-VIALETTO-VAN LAERE SYNDROME 2
KCND3 -> BRUGADA SYNDROME 9
